Factor: ZBTB16 (zinc finger and BTB domain containing 16)
Organism: Homo sapiens
Source: GTRD 20.06 (part 2 of 2)
Method: at least one ChIP-seq meta-cluster of the factor in the promoter, -1000 to +100 bp from the transcription start site

Bound genes, continued:
HSD17B12, HSDL1, HSP90B1, HSPA13, HSPA1B, HSPA4, HSPB6, HSPB9, HSPBP1, HSPD1, HSPE1, HSPE1-MOB4, HSPH1, HTR3A, HTR3B, HTRA2, HUS1, HVCN1, HYCC2, HYLS1, HYOU1, IARS1, IARS2, ICA1L, ICAM1,
ICAM2, ICAM3, ICMT, ICMT-DT, ID2, ID2-AS1, ID3, IDH1, IDH2, IDH3B, IFI16, IFI44L, IFIH1, IFITM1, IFITM2, IFNA2, IFRD1, IFT122, IFT27, IFT46, IFT56, IFT74, IFT74-AS1, IFT80, IGF1,
IGF1R, IGFBP7, IGHV3-15, IGHV3-72, IGKV2-30, IGLL1, IGSF23, IKBKB-DT, IKBKE, IKZF1, IKZF5, IL10RA, IL16, IL17RE, IL18RAP, IL1RN, IL2RG, IL3RA, IL4I1, IL6R, ILDR2, ILF2, IMMP1L, IMP3, IMPA1,
IMPACT, IMPDH2, INKA2, INO80C, INPP1, INPP4A, INPP5D, INPP5F, INSIG1, INSR, INTS12, INTS13, INTS14, INTS4, INTS5, INTS6-AS1, INTS7, INTS8, INTS9, IPO11, IPO4, IPPK, IQCH, IQCJ, IQCJ-SCHIP1,
IQGAP2, IQSEC1, IQSEC3, IRAG1-AS1, IRAG2, IREB2, IRF8, IRGQ, IST1, ITFG2, ITFG2-AS1, ITGA2B, ITGA4, ITGAE, ITGAL, ITGAM, ITGB2, ITGB2-AS1, ITGB5, ITM2A, ITPKB, ITPKB-IT1, ITPR1, ITPRIP, JADE2,
JAK3, JARID2, JCHAIN, JDP2, JMJD1C, JMJD4, JMJD6, JOSD2, JRK, JUNB, JUP, KANK2, KANSL1, KANSL3, KAT2A, KAT6A, KATNB1, KAZALD1, KAZALD1-DT, KBTBD2, KBTBD4, KBTBD6, KBTBD6-DT, KBTBD7, KCMF1,
KCNAB1, KCNAB2, KCNIP1, KCNJ5-AS1, KCNK15, KCNK17, KCNN4, KCNT2, KCTD2, KCTD20, KCTD5, KCTD9, KDELR2, KDM1A, KDM2A, KDM2B, KDM3A, KDM4C, KDM5B, KDM8, KHDC1, KHDRBS1, KHNYN, KHSRP, KIAA0087,
KIAA0319L, KIAA0930, KIAA1191, KIDINS220, KIF20B, KIF21A, KIF2A, KIF3C, KIFBP, KIN, KLC4, KLF13, KLF16, KLHDC4, KLHL20, KLHL27, KLHL28, KLHL6, KLRG1, KMT2A, KMT5C, KNL1, KPNB1, KPNB1-DT, KRABD2,
KRI1, KRT13, KRT18P36, KRTAP2-2, LACC1, LAIR1, LAMP1, LAMTOR1, LANCL1, LARP7, LAT, LATS1, LAX1, LBHD1, LBR, LCE3A, LCP1, LDC1P, LDLRAD4, LDLRAP1, LENG1, LETM2, LFNG, LGALS12, LGALS2,
LGALS7, LHFPL6, LHPP, LHX6, LIG4, LILRA1, LILRA2, LIMD1, LIMD2, LIMS1, LIMS2, LIN37, LIN7B, LIN7C, LINC-PINT, LINC00114, LINC00184, LINC00305, LINC00327, LINC00347, LINC00355, LINC00426, LINC00528, LINC00539, LINC00589,
LINC00602, LINC00877, LINC00892, LINC00964, LINC00968, LINC01013, LINC01089, LINC01132, LINC01206, LINC01215, LINC01258, LINC01270, LINC01353, LINC01366, LINC01409, LINC01451, LINC01561, LINC01572, LINC01606, LINC01623, LINC01671, LINC01680, LINC01686, LINC01770, LINC01806,
LINC01825, LINC01888, LINC01962, LINC01968, LINC01986, LINC02028, LINC02099, LINC02139, LINC02285, LINC02288, LINC02328, LINC02377, LINC02391, LINC02453, LINC02481, LINC02518, LINC02527, LINC02550, LINC02569, LINC02593, LINC02683, LINC02684, LINC02709, LINC02731, LINC02985,
LINS1, LIPT1, LITAF, LIX1L-AS1, LLGL2, LMF1, LMNA, LMO2, LMO7, LMO7-AS1, LNCATV, LNCOG, LOC100129923, LOC100130357, LOC100420839, LOC100421173, LOC100421259, LOC100422188, LOC100422382, LOC100422399, LOC100505942, LOC100506235, LOC100507250, LOC100533643, LOC101927018,
LOC101927413, LOC101927657, LOC101927687, LOC101927702, LOC101927798, LOC101928008, LOC101929566, LOC101929698, LOC102723324, LOC102723701, LOC102723834, LOC102724877, LOC105369167, LOC105369728, LOC105370489, LOC105370777, LOC105370792, LOC105370941, LOC105371296, LOC105371773, LOC105371899, LOC105372295, LOC105373496, LOC105374593, LOC105375224,
LOC105375903, LOC105375924, LOC105376892, LOC105378242, LOC105379301, LOC107984010, LOC124900175, LOC124900243, LOC124900256, LOC124900311, LOC124900339, LOC124900378, LOC124900407, LOC124900473, LOC124900526, LOC124900558, LOC124900559, LOC124902665, LOC124903629, LOC124904154, LOC124904671, LOC124905166, LOC124905170, LOC124906209, LOC124906379,
LOC124907725, LOC124909446, LOC388282, LOC390251, LOC646548, LONRF1, LONRF3, LOX, LPCAT1, LPCAT4, LPGAT1P1, LPIN2, LPXN, LRCH4, LRFN4, LRP10, LRP11-AS1, LRP3, LRRC1, LRRC23, LRRC27, LRRC28, LRRC32, LRRC37A3, LRRC37A5P,
LRRC37B, LRRC40, LRRC43, LRRC47, LRRC49, LRRC51, LRRC59, LRRC7, LRRC70, LRRC74B, LRRC75B, LRRC77P, LRRC8D, LRRIQ3, LRSAM1, LSM14A, LSM7, LSM8, LSP1, LSR, LST1, LTA4H, LTB4R, LTBP1, LTBP3,
LTC4S, LTV1, LUC7L, LUC7L2, LURAP1L, LURAP1L-AS1, LXN, LY9, LY96, LYL1, LYN, LYNX1, LYPLA1, LYRM7, LYSMD1, LYST, LZTFL1, M1AP, M6PR, MACF1, MACO1, MAD1L1, MADCAM1, MADD, MAF1,
MAFA, MAFG, MAGI2, MAGI2-AS3, MAK16, MAL2, MALAT1, MALRD1-AS1, MALT1, MAML3, MAN1C1, MAN2A2, MAP1LC3B2, MAP2K1, MAP2K2, MAP2K3, MAP3K14, MAP3K19, MAP3K3, MAP3K7, MAP3K8, MAP4K1, MAP4K2, MAP7, MAP9,
MAPK10, MAPK12, MAPK14, MAPK8, MAPKAPK5, MAPKAPK5-AS1, MAPKBP1, MAPRE2, MARCHF2, MARCHF7, MAST4, MASTL, MATR3, MAU2, MAZ, MBD4, MBD5, MBL1P, MBNL1, MBNL2, MBOAT7, MBP, MBTPS1, MCAT, MCCC2,
MCF2L, MCF2L2, MCL1, MCM3AP, MCM4, MCM5, MCTP1, MDC1, MDFIC, MDGA1, MDH1, MDH1B, MDH2, MDM4, ME2, MECP2, MED1, MED14, MED15, MED16, MED18, MED20, MED22, MED24, MED26,
MED27, MED4, MED6, MEF2A, MEF2C, MEGF8, MELTF-AS1, MEMO1, Metazoa_SRP, METTL16, METTL17, METTL21A, METTL23, METTL3, METTL9, MFF, MFF-DT, MFN2, MFNG, MFSD1, MFSD8, MGAT1, MGAT3, MGME1, MGRN1,
MIA3, MIATNB, MIB1, MICAL1, MICAL2, MICOS10, MICOS10-DT, MICU2, MIDN, MIGA2, MILR1, MINCR, MINDY4, MIOXP1, MIPEP, MIR100HG, MIR1205, MIR140, MIR142HG, MIR146B, MIR1538, MIR155HG, MIR16-1, MIR2113HG, MIR223HG,
MIR22HG, MIR23A, MIR27A, MIR3142HG, MIR3155A, MIR3167, MIR3202-2, MIR3667HG, MIR3678, MIR3680-1, MIR3681HG, MIR4422HG, MIR4425, MIR4435-2HG, MIR4437, MIR4453HG, MIR4466, MIR4470, MIR4477A, MIR4479, MIR4500HG, MIR4505, MIR4519, MIR4521, MIR4522,
MIR4706, MIR4727, MIR4734, MIR4736, MIR4754, MIR4777, MIR4783, MIR486-1, MIR5011, MIR517A, MIR5194, MIR548AC, MIR548I2, MIR548X2, MIR5696, MIR5708, MIR580, MIR599, MIR600HG, MIR6731, MIR6797, MIR6813, MIR6871, MIR759, MIR762HG,
MIR875, MIR933, MKKS, MLC1, MLF1, MLF1-DT, MLKL, MLLT10, MLLT3, MLXIP, MMACHC, MMP11, MMRN1, MMS22L, MOB1A, MOB1B, MOB3A, MOCS3, MOK, MON1B, MORF4L1, MPC2, MPG, MPIG6B, MPND,
MPO, MPPE1, MPV17L2, MRE11, MRM3, MRO, MRPL12, MRPL13, MRPL18, MRPL24, MRPL3, MRPL34, MRPL4, MRPL40, MRPL44, MRPL51, MRPL54, MRPL57, MRPL58, MRPL9, MRPS10, MRPS14, MRPS15, MRPS16, MRPS18B,
MRPS18C, MRPS2, MRPS21, MRPS28, MRPS31, MRPS31P5, MRPS34, MRPS7, MRS2, MRTFA, MRTFB, MS4A14, MS4A4A, MS4A7, MSANTD3, MSANTD4, MSH2, MSI2, MSL1, MSL2, MSRA, MSRB1, MT-ND3, MT-ND4, MT-ND4L,
MT-TG, MT-TR, MT2A, MTATP6P1, MTATP8P1, MTBP, MTCO1P47, MTCO2P12, MTCO3P12, MTDH, MTERF4, MTFR1L, MTHFD1, MTHFD2L, MTHFR, MTIF3, MTMR12, MTMR7, MTND2P28, MTND4P33, MTOR, MTPN, MTRF1L, MTSS1, MTUS2,
MUL1, MVB12A, MX2, MXI1, MYB, MYCBP2, MYCNOS, MYEF2, MYH9, MYL12A, MYL4, MYL5, MYL9, MYLK, MYNN, MYO18A, MYO19, MYO1B, MYO1D, MYO1G, MYOM2, MYSM1, MZF1, MZT2B, NAA15,
NAA35, NAA38, NAA40, NADK, NAE1, NAGK, NAIF1, NANP, NANS, NAPG, NASP, NAT10, NAV1, NAXE, NBEAL1, NBN, NBR1, NBR2, NCALD, NCAM1, NCAPD2, NCAPG, NCAPG2, NCBP1, NCBP2,
NCBP2AS2, NCDN, NCF2, NCOA4, NCOA7, NCOR2, NDRG1, NDRG4, NDST2, NDUFA10, NDUFA11, NDUFA13, NDUFA5, NDUFA7, NDUFAF4, NDUFAF5, NDUFAF8, NDUFB3, NDUFB4P1, NDUFC1, NDUFS3, NDUFS7, NDUFS8, NEAT1, NEB,
NEDD8, NEDD8-MDP1, NEDD9, NEIL3, NEK10, NEK11, NEK3, NEK4, NEK6, NELFE, NEMF, NETO1, NEU1, NEU3, NEUID, NEURL2, NEUROG3, NF1, NF1P6, NFAT5, NFATC1, NFATC3, NFE2L2, NFKB1, NFKB2,
NFKBIA, NFKBID, NFX1, NFYA, NFYC, NHLRC2, NIBAN1, NIBAN2, NIBAN3, NIFK-AS1, NINJ2, NIP7, NIPAL2, NIPSNAP3A, NKAP, NKAPD1, NKD1, NKG7, NKRF, NKTR, NLK, NLRC3, NLRC5, NLRP12, NLRP2,
NMD3, NME2, NME5, NME7, NMRAL1, NNMT, NOB1, NOC4L, NOD2, NOL10, NOL11, NOL12, NOL4L, NOL9, NOP10, NOP14, NOP16, NOP53, NOP58, NOP9, NOSIP, NPC1, NPM1, NPNT, NPRL2,
NPTN, NR1D2, NRBF2, NRG4, NRIP1, NRIP3-DT, NRM, NRP2, NRXN2, NRXN3, NSD3, NSFL1C, NSMAF, NSMCE2, NSMCE3, NSUN3, NSUN6, NSUN7, NT5C2, NTNG2, NTRK3, NUBP1, NUBP2, NUCB2, NUCKS1,
NUCLEOLIN, NUDT13, NUDT14, NUDT15, NUDT17, NUDT2, NUDT9, NUFIP1, NUMA1, NUP107, NUP133, NUP153, NUP214, NUP37, NUP43, NUP54, NUSAP1, NUTF2, NUTM1, NVL, NXPE4, OARD1, OAT, OAZ3, OBI1,
ODAD1, OFD1, OGFRL1, OGG1, OGT, OPA1, OPRL1, OPRPN, OPTN, OR10D5P, OR10W1, OR2M5, OR4D5, OR4K13, OR4V1P, OR5B10P, OR5BS1, OR7E108P, OR7E128P, OR7G2, OR8B6P, ORAI3, ORC4, ORMDL3, OSBPL9,
OSM, OST4, OSTM1, OTUD5, OTUD6B, OTUD6B-AS1, OXNAD1, P2RX1, P2RX5, P2RX5-TAX1BP3, P2RX6, P2RY11, P2RY14, P2RY6, P2RY8, P4HB, PABIR1, PACRGL, PACS2, PACSIN2, PAFAH1B3, PAFAH2, PAGE4P1, PANK3, PAPOLA,
PAQR5, PARAIL, PARD6G-AS1, PARK7, PARP10, PARP2, PARPBP, PARVB, PATL2, PATZ1, PAWR, PAXBP1, PBRM1, PCBP1-AS1, PCCB, PCED1B, PCED1B-AS1, PCGF1, PCLAF, PCM1, PCMTD1, PCNP, PCNX4, PCNX4-DT, PCYT1B,
PDCD10, PDCD11, PDCL3, PDE4D, PDE4D-AS1, PDE6D, PDE7B, PDGFB, PDP1, PDP2, PDPK1, PDPR, PDPR2P, PDS5A, PDXK, PDZD2, PEDS1, PEDS1-UBE2V1, PEF1, PELATON, PER1, PER2, PET100, PEX12, PEX13,
PEX16, PEX2, PEX3, PFKFB2, PFKL, PFN4, PGAP1, PGD, PGK1, PGP, PHB1, PHC2, PHF12, PHF19, PHF20L1, PHF3, PHF5A, PHF7, PHLDB1, PHLDB3, PHRF1, PI16, PI4KA, PIBF1, PICALM,
PIDD1, PIERCE1, PIERCE2, PIGB, PIGBOS1, PIGC, PIGG, PIGO, PIGQ, PIGT, PIGV, PIGW, PIGY, PIH1D1, PIH1D2, PIK3C2A, PIK3CA, PIK3CA-DT, PIK3CG, PIK3R1, PIK3R2, PIKFYVE, PIM1, PIN1, PIPOX,
PISD, PITPNB, PITPNC1, PITPNM2, PJA1, PJA2, PKHD1-AS1, PKHD1L1, PKM, PKN1, PLA2G4A, PLA2G5, PLA2G6, PLAU, PLAUR, PLCG1, PLCXD2, PLD1, PLEC, PLEK, PLEKHA2, PLEKHA7, PLEKHB2, PLEKHG2, PLEKHG3,
PLET1, PLGRKT, PLK4, PLOD2, PLPPR1, PLS1, PLXDC1, PM20D2, PMEL, PMS2CL, PNKD, PNMT, PNN, PNO1, PNPLA1, PNRC1, PNRC1-DT, PNRC2, POFUT2, POGK, POGZ, POLA1, POLA2, POLD3, POLDIP3,
POLE, POLG, POLG-DT, POLL, POLN, POLQ, POLR1C, POLR1E, POLR2E, POLR2K, POLR2M, POLR3A, POLR3F, POLRMT, POM121, POM121C, POM121L2, POP4, POP7, POU2F1, POU6F2, PPARG, PPARGC1A, PPCDC, PPEF1,
PPFIA1, PPFIA3, PPIL3, PPIL4, PPM1A, PPM1G, PPOX, PPP1CB, PPP1CC, PPP1R10, PPP1R11, PPP1R12A, PPP1R12A-AS1, PPP1R12B, PPP1R15A, PPP1R16A, PPP1R16B, PPP1R21, PPP1R37, PPP1R42, PPP1R9B, PPP2R1A, PPP2R2A, PPP2R5B, PPP3CA,
PPP3R1, PPP4R2, PPP4R3A, PPP4R3B, PPP4R3B-DT, PPP5D1P, PPP6R1, PPRC1, PRANCR, PRCC, PRCD, PRDM11, PRDX1, PRDX6, PREB, PREPL, PRG2, PRH1, PRH1-PRR4, PRIM2, PRKACA, PRKACB, PRKAG1, PRKAR1A, PRKCB,
PRKCE, PRKCH, PRKD2, PRKDC, PRKG1, PRMT5, PRMT5-DT, PROSER3, PROX2, PRPF31, PRPF4, PRPF40A, PRPF40B, PRR14, PRR4, PRR5, PRR5-ARHGAP8, PRR5L, PRRC2A, PRRG2, PRSS57, PRTG, PSAP, PSAT1, PSCA,
PSD4, PSIP1, PSKH2, PSMA3, PSMA3-AS1, PSMB3, PSMB6, PSMD13, PSMD14, PSMD2, PSMD5, PSMD8, PSMD9, PSME3, PSMG1, PSPC1, PSPH, PSTK, PTBP1, PTCD3, PTEN, PTGFRN, PTGS2, PTK2, PTK2B,
PTMS, PTPN1, PTPN11, PTPN13, PTPN14, PTPN2, PTPN4, PTPN6, PTPN7, PTPRC, PTPRD, PTPRG, PTRH2, PTS, PUF60, PUM3, PURA, PUS10, PWWP2A, PWWP3A, PXMP2, PXMP4, PXT1, PYCR3, QRICH1,
QSER1, QTMAN, QTRT2, RAB11A, RAB11FIP1, RAB1A, RAB1B, RAB27A, RAB33B, RAB33B-AS1, RAB35, RAB35-AS1, RAB3IP, RAB44, RAB4B, RAB5A, RAB5B, RAB5C, RABEP2, RABGAP1, RABGAP1L, RAC1, RAC2, RAD21, RAD23A,
RAD51, RAD51C, RAD52, RAD9A, RAI14, RALB, RALBP1, RALGAPA1, RALGAPB, RAMAC, RANBP1, RANBP10, RANBP17, RANBP2, RANBP6, RANGAP1, RAP1GAP2, RAPGEF6, RARA, RARB, RASAL3, RASGRP2, RASGRP3, RASGRP4, RASSF1,
RASSF5, RBBP5, RBBP9, RBM11, RBM12B, RBM12B-DT, RBM15, RBM17, RBM19, RBM22, RBM26, RBM26-AS1, RBM33, RBM38, RBM39, RBM42, RBM47, RBM4B, RBM7, RBM8A, RBMS1, RBPJ, RBPMS, RBSN, RC3H2,
RCAN1, RCBTB2, RCC1, RCC2, RD3, RECQL5, REL, REPS1, RERE, REST, RETN, REV3L, REXO2, REXO5, RFC1, RFC2, RFC3, RFC5, RFESD, RFFL, RFT1, RFX1, RFX2, RFX2-AS1, RFX3,
RFX8, RGL4, RGS1, RGS12, RGS14, RGS18, RGS19, RGS20, RGS3, RHBDF1, RHBDF2, RHCE, RHEX, RHOB, RHOBTB3, RHOF, RHOG, RHOH, RHOT1, RHOT2, RHOV, RHPN1, RIBC1, RIBC2, RIC8A,
RIC8B, RICTOR, RIDA, RIF1, RIIAD1, RILPL2, RIN1, RIN3, RIPK2, RIPOR1, RLF, RMDN1, RMDN3, RMI1, RMRP, RN7SKP168, RN7SKP175, RN7SKP53, RN7SKP55, RN7SL259P, RN7SL275P, RN7SL397P, RN7SL468P, RN7SL483P, RN7SL555P,
RN7SL558P, RN7SL619P, RN7SL832P, RN7SL88P, RN7SL89P, RNA5SP146, RNA5SP208, RNA5SP274, RNA5SP283, RNA5SP344, RNA5SP352, RNASE4, RNASEH1, RNASEH1-DT, RNF111, RNF125, RNF139, RNF139-DT, RNF149, RNF150, RNF157-AS1, RNF166, RNF167, RNF168, RNF216P1,
RNF220, RNF25, RNF44, RNF5, RNPC3, RNPC3-DT, RNU1-19P, RNU11, RNU12, RNU2-15P, RNU4-83P, RNU4ATAC15P, RNU6-1, RNU6-1017P, RNU6-1020P, RNU6-1048P, RNU6-1200P, RNU6-1231P, RNU6-1318P, RNU6-238P, RNU6-289P, RNU6-310P, RNU6-403P, RNU6-626P, RNU6-684P,
RNU6-696P, RNU6-775P, RNU6-9, RNU6-947P, RNU6ATAC, RNU6ATAC32P, RNU7-169P, RNY1, RNY3P11, RO60, ROBO4, ROCK1P1, ROGDI, RPA2, RPAP1, RPGRIP1L, RPIA, RPL10A, RPL10AP4, RPL11, RPL12, RPL17, RPL17-C18orf32, RPL17P33, RPL17P41,
RPL18, RPL19, RPL22L1, RPL23, RPL23A, RPL23AP79, RPL24, RPL26, RPL26P5, RPL27, RPL27A, RPL3, RPL30P12, RPL31, RPL31P10, RPL35, RPL37P10, RPL4, RPL5P4, RPL6, RPL6P21, RPL6P26, RPL7A, RPL8, RPL8P3,
RPL8P5, RPL9, RPLP2P4, RPN1, RPP30, RPP38, RPS11, RPS12P5, RPS15, RPS15A, RPS16, RPS17P15, RPS18, RPS19, RPS2, RPS20, RPS20P20, RPS20P23, RPS28, RPS29P23, RPS29P24, RPS2P29, RPS3, RPS3A, RPS5,
RPS6, RPS6KA1, RPS6KA4, RPS6KB2, RPS6P16, RPS7, RPS9, RPUSD2, RRAGA, RRAGD, RRBP1, RRM1, RRN3P1, RRP1, RRP12, RRP7A, RRS1, RRS1-DT, RSL24D1, RSRC1, RSU1, RTF2, RTKN, RTL10, RUBCNL,
RUMY1, RUMY2, RUNX3, RXRA, RXRB, S100A11, S100A2, S100A9, S1PR4, SACK1A, SACK1A-AS1, SACK1F, SACM1L, SAMD11, SAMD3, SAMSN1, SAMSN1-AS1, SAP18, SAP25, SAP30BP, SART1, SASH3, SATB1, SAXO1, SBF1P1,
SBF2, SBNO1, SBNO2, SCAMP4, SCAMP5, SCAND1, SCAPER, SCARNA16, SCFD2, SCMH1-DT, SCML4, SCN1A, SCN2A, SCN3B, SCP2, SCRIB, SCRN1, SCRT2, SCUBE1, SCUBE1-AS1, SDC3, SDCBP2, SDCBP2-AS1, SDE2, SDF2,
SEC14L1, SEC22C, SEC23A, SEC24A, SEC62, SEC63, SECTM1, SELENOH, SELENOK, SELENOO, SELPLG, SEMA3A, SEMA3C, SEMA3D, SENCR, SEPTIN11, SEPTIN7, SEPTIN7-DT, SEPTIN7P13, SEPTIN7P2, SEPTIN9, SEPTIN9-DT, SERP1, SERPINE1, SERPINI1,
SESN1, SETD1A, SETD1B, SETD5, SETDB2, SETP11, SEZ6, SF1, SF3A3, SF3B5, SFRP1, SFT2D1, SGK1, SGMS1, SGPP1, SGSM3, SGTA, SH2B1, SH2B3, SH2D3C, SH3BP1, SH3BP2, SH3GL1, SH3PXD2A-AS1, SH3TC1,
SH3YL1, SHARPIN, SHISA3, SHISA5, SHOC2, SHPRH, SHQ1, SHROOM1, SIAH2, SIGLEC6, SIL1, SIPA1, SIPA1L1, SIPA1L3, SIRPB1, SIRPB2, SIRT3, SKA3, SKIC2, SKIC8, SKIL, SLA, SLA2, SLAMF1, SLC11A2,
SLC12A2, SLC12A2-DT, SLC13A3, SLC14A1, SLC15A4, SLC16A1, SLC16A2, SLC16A3, SLC16A6, SLC16A7, SLC1A4, SLC23A2, SLC24A1, SLC24A4, SLC25A11, SLC25A15, SLC25A17, SLC25A19, SLC25A23, SLC25A25, SLC25A26, SLC25A32, SLC25A4, SLC25A40, SLC25A42,
SLC25A45, SLC25A46, SLC26A11, SLC27A1, SLC27A3, SLC2A1, SLC2A5, SLC33A1, SLC35B4, SLC35D1, SLC35E1, SLC35F5, SLC35H1, SLC37A4, SLC38A10, SLC38A6, SLC39A3, SLC39A7, SLC39A8, SLC39A9, SLC44A1, SLC48A1, SLC4A1AP, SLC4A8, SLC60A2,
SLC60A2-DT, SLC67A1-AS, SLC6A6, SLC7A11, SLC7A2-IT1, SLC7A6, SLC9A1, SLC9A3, SLC9B2, SLCO4A1, SLCO4C1, SLFN11, SLFN13, SLIRP, SLK, SLMAP, SLU7, SLX4, SLX4IP, SMAD2, SMAD3, SMAD7, SMARCA2, SMARCA5, SMARCAD1,
SMARCAD1-DT, SMARCAL1, SMARCB1, SMARCC1, SMARCC2, SMC1A, SMC1B, SMC4, SMDT1, SMG5, SMG7, SMG7-AS1, SMG8, SMIM24, SMIM35, SMNDC1, SMPD4, SMS, SMURF2, SMYD3, SNAI1, SNAI2, SNAP29, SNAP47, SNHG10,
SNHG11, SNHG16, SNHG20, SNHG3, SNN, SNORA21, SNORA23, SNORA64, SNORA73B, SNORA78, SNORA9B, SNORD12C, SNORD15A, SNORD18A, SNORD2, SNORD23, SNORD3J, SNORD42B, SNORD43, SNORD54, SNORD58B, SNORD59A, SNRNP200, SNRNP35, SNRPC,
SNRPE, SNRPF, SNRPF-DT, SNRPG, SNTA1, SNTG1, SNU13, SNX10, SNX12, SNX16, SNX19, SNX20, SNX27, SNX5, SNX8, SNX9, SOCS2, SOCS6, SOD2, SORBS2, SORD2P, SORL1, SOS1, SOX2-OT, SOX6,
SP140L, SP2, SP3, SPACA9, SPAG1, SPAG16, SPAG7, SPAG8, SPAG9, SPATA13, SPATA2P1, SPATA33, SPATA4, SPATC1, SPC24, SPC25, SPDL1, SPDYC, SPECC1, SPHK2, SPI1, SPIDR, SPINK4, SPINT2, SPIRE1,
SPN, SPNS3, SPOCK2, SPON2, SPP1, SPPL2A, SPRR3, SPRY1, SPRYD7, SPSB3, SPTAN1, SPTBN1, SPTBN5, SPTLC1, SPTLC2, SQLE, SQLE-DT, SRBD1, SRCAP, SREK1, SRFBP1, SRGAP2, SRGAP2C, SRGAP3, SRP19,
SRP54, SRP9, SRPRA, SRRM5, SRSF10, SRSF11, SRSF7, SSBP2, SSH1, SSNA1, SSR1, SSU72, SSU72-AS1, SSX2IP, ST13, ST20, ST20-MTHFS, ST3GAL1, ST3GAL2, ST3GAL4, ST3GAL5, ST3GAL6, ST6GAL1, ST7L, STAB1,
STAG1, STAG1-DT, STAG3L3, STAMBPL1, STAP1, STAP2, STAR, STAT1, STAT2, STAT4-AS1, STAT6, STATH, STAU2, STEAP3, STIM1, STIP1, STK10, STK11IP, STK17A, STK17B, STK33, STK36, STK38L, STK4, STK4-DT,
STK40, STOM, STOML2, STON2, STRIP1, STRN4, STUB1, STUB1-DT, STX12, STX6, STXBP1, STXBP3, STXBP4, STXBP5, STXBP5-AS1, STYK1, STYXL1, SUGP1, SUGT1, SUGT1-DT, SUGT1P3, SULT1A1, SULT1B1, SULT6B1, SUMO1,
SUN2, SUPT20H, SUPT3H, SUPT5H, SUPT6H, SUPT7L, SVIP, SVOPL, SWAP70, SWI5, SYK, SYNCRIP, SYNE1, SYNE2, SYNE3, SYNGR4, SYT5, SYT7, SYVN1, SZRD1, TAB2, TAB3, TACC1, TACC3, TACO1,
TADA1, TADA2A, TADA2B, TADA3, TAF11, TAF13, TAF5, TAFA1, TAFA2, TAGLN2, TAL1, TAL2, TANC1, TANGO2, TAOK1, TAOK3, TARDBP, TARS2, TAS1R1, TAS2R20, TATDN3, TAX1BP1, TBC1D10A, TBC1D10C, TBC1D19,
TBC1D22A, TBC1D2B, TBC1D4, TBC1D5, TBCD, TBKBP1, TBL3, TBPL1, TBX15, TBXAS1, TCAIM, TCEA2, TCERG1, TCF19, TCF4, TCF7L2, TCN1, TCP1, TDP2, TDRD12, TDRD9, TDRKH, TDRKH-AS1, TEC, TECR,
TEKT5, Telomerase-vert, TEPSIN, TERC, TET3, TEX10, TEX14, TEX261, TEX9, TF, TFAP2E-AS1, TFAP4, TFDP2, TFE3, TFEB, TFIP11, TFIP11-DT, TFPI, TFPT, TFRC, TGFBR2, TGIF2, TGM5, TGOLN2, TGS1,
THADA, THAP1, THAP10, THAP12, THAP2, THAP7, THAP7-AS1, THBS3-AS1, THEM4, THNSL1, THOC1, THOC5, THTPA, THUMPD3, TIFA, TIGAR, TIGD1, TIGD5, TIMM10, TIMM13, TIMM17A, TIPE1, TIPIN, TK2, TKFC,
TLCD3B, TLCD5, TLE3, TLE5, TLK1, TLN2, TLNRD1, TLR1, TLR5, TLR6, TLR9, TLX2, TM2D1, TM2D3, TM7SF3, TMBIM1, TMBIM4, TMBIM6, TMC6, TMC8, TMCO1, TMED5, TMEM109-DT, TMEM11, TMEM11-DT,
TMEM116, TMEM123, TMEM143, TMEM156, TMEM160, TMEM179B, TMEM18, TMEM183A, TMEM185A, TMEM186, TMEM208, TMEM209, TMEM231, TMEM232, TMEM237, TMEM242, TMEM245, TMEM246-AS1, TMEM248, TMEM30CP, TMEM38B, TMEM39B, TMEM41A, TMEM62, TMEM68,
TMEM70, TMEM71, TMEM79, TMEM9, TMEM91, TMEM94, TMEM97, TMIGD3, TMPO, TMUB2, TNFAIP3, TNFRSF11B, TNFRSF14, TNFRSF1A, TNFRSF25, TNFSF13, TNFSF13B, TNFSF14, TNFSF15, TNFSF4, TNFSF8, TNKS2-DT, TNNI2, TNRC18, TNRC6B,
TNS1, TNS4, TOB2, TOGARAM1, TOMM22, TOMM7, TONSL, TOP2A, TOP2B, TOR1A, TOR1AIP1, TOR3A, TOR4A, TOX, TOX-DT, TP53, TP53BP2, TP53I11, TPM4, TPP1, TPRA1, TPRG1, TPT1, TPTE2-AS1, TRA2B,
TRAF2, TRAF3IP2, TRAF3IP2-AS1, TRAF3IP3, TRAM2, TRAM2-AS1, TRAPPC2, TRAPPC5, TRAV12-3, TRAV41, TRBV27, TRCR1, TRDD3, TRDMT1, TRGJP1, TRIAP1, TRIB1, TRIM22, TRIM31, TRIM33, TRIM35, TRIM50, TRIM52, TRIM69, TRIP10,
TRIP4, TRIT1, TRMT1, TRMT10BP1, TRMT10C, TRMT2A, TRMT44, TRMT5, TROAP, TRPM2, TRUB2, TSEN2, TSG101, TSGA10, TSHZ2, TSKU, TSKU-AS1, TSLIG2, TSLIG3C, TSN, TSNARE1, TSNAXIP1, TSPAN32, TSPOAP1, TSPOAP1-AS1,
TSPYL1, TSPYL4, TSR3, TSSC2, TSSK6, TSTD2, TTC12, TTC14, TTC14-DT, TTC17, TTC23, TTC23L, TTC28, TTC28-AS1, TTC3, TTC32, TTC38, TTC4, TTC41P, TTC6, TTC7B, TTF2, TTYH3, TUBA1B, TUBA3FP,
TUBAP13, TUBE1, TUBGCP2, TUBGCP5, TUFM, TVP23B, TXNIP, TXNL4B, TXNRD1, TZMP1, U2AF2, U47924.2, UACA, UBA5, UBA52, UBA7, UBALD2, UBE2C, UBE2D2, UBE2D3, UBE2E1, UBE2F, UBE2I, UBE2Q1, UBE2Z,
UBFD1, UBL3, UBN1, UBR1, UBR2, UBR3, UBTF, UBXN2A, UBXN2B, UCHL1, UCHL5, UFSP2, UHRF2, UIMC1, ULBP2, ULK4, UMODL1, UNC119B, UNC13D, UNC45A, UNC50, UNG, UNKL, UPF1, UPF3B,
UQCC3, UQCC4, UQCRC1, URAHP, UROD, USF1, USP10, USP2-AS1, USP20, USP32, USP36, USP4, USP42, USP45, USP47, USP5, USP50, USP53, USP54, USP6NL, USP8, USP9X, USPL1, UTP23, UTP3,
UTP6, VAC14, VAMP3, VANGL1, VAPA, VARS2, VASP, VAT1, VCL, VCPIP1, VDAC3, VEGFA, VILL, VIPAS39, VIRMA, VIRMA-DT, VMP1, VN1R70P, VNN1, VPS13C, VPS13D, VPS28, VPS33A, VPS35L, VPS36,
VPS37B, VPS37C, VPS4B, VPS50, VSTM1, VTA1, VTRNA1-1, VTRNA1-2, VTRNA1-3, VWA1, VWA5A, VWA5B2, VWDE, WAPL, WAPL-DT, WASHC2A, WASHC3, WASHC4, WASHC5, WBP2, WDFY1, WDFY4, WDPCP, WDR1, WDR11,
WDR11-DT, WDR13, WDR24, WDR27, WDR43, WDR44, WDR53, WDR54, WDR59, WDR6, WDR73, WDR74, WDR75, WDR77, WDR83, WDR83OS, WDR87, WDTC1, WFDC1, WHR1, WIPF1, WIPF2, WNK1, WNT10B, WNT2B,
WNT5B, WRAP53, WRNIP1, WSB1, WSB2, WTAP, WWP2, XAB2, XPC, XPNPEP1, XPNPEP3, XPO1, XPO6, XRCC5, XRN1, XXYLT1, XYLT1, YARS1, YBEY, YEATS2, YES1, YIF1B, YIPF3, YJU2, YKT6,
YME1L1, YOD1, YTHDF2, YWHAZ, YY1, Y_RNA, Z93241.1, Z99774.1, ZAR1L, ZBBX, ZBED11, ZBED4, ZBTB10, ZBTB16, ZBTB17, ZBTB20, ZBTB20-AS4, ZBTB20-AS5, ZBTB38, ZBTB4, ZBTB44-DT, ZBTB45, ZBTB47, ZBTB5, ZBTB7A,
ZBTB7C, ZBTB9, ZC3H12A, ZC3H12D, ZC3H13, ZC3H18, ZC3H3, ZC3H4, ZC3H6, ZC3HAV1, ZCCHC14, ZCCHC24, ZCCHC4, ZCCHC7, ZCCHC8, ZDHHC17, ZDHHC2, ZDHHC20P3, ZDHHC22, ZDHHC4, ZDHHC5, ZEB1, ZEB2, ZEB2-AS1, ZFAND5,
ZFAND6, ZFAS1, ZFAT, ZFC3H1, ZFHX3, ZFHX3-AS1, ZFHX4-AS1, ZFP82, ZFP91, ZFTRAF1, ZFYVE1, ZFYVE28, ZG16B, ZGRF1, ZKSCAN2, ZKSCAN2-DT, ZKSCAN4, ZMAT2, ZMYM3, ZMYM5, ZNF101, ZNF107, ZNF124, ZNF136, ZNF140,
ZNF142, ZNF148, ZNF155, ZNF19, ZNF195, ZNF2, ZNF213, ZNF213-AS1, ZNF217, ZNF219, ZNF22, ZNF22-AS1, ZNF224, ZNF230, ZNF232-AS1, ZNF234, ZNF250, ZNF253, ZNF260, ZNF268, ZNF271P, ZNF276, ZNF286B, ZNF302, ZNF304,
ZNF317, ZNF321P, ZNF324, ZNF337, ZNF337-AS1, ZNF34, ZNF345, ZNF346, ZNF365, ZNF384, ZNF397, ZNF408, ZNF414, ZNF420, ZNF438, ZNF446, ZNF451, ZNF462, ZNF473-AS1, ZNF48, ZNF497, ZNF500, ZNF511, ZNF511-PRAP1, ZNF512B,
ZNF514, ZNF516, ZNF525, ZNF526, ZNF527, ZNF529, ZNF541, ZNF552, ZNF555, ZNF566, ZNF566-AS1, ZNF568, ZNF569, ZNF570, ZNF575, ZNF576, ZNF580, ZNF581, ZNF582, ZNF582-DT, ZNF584, ZNF585B, ZNF589, ZNF613, ZNF614,
ZNF646, ZNF652-AS1, ZNF668, ZNF683, ZNF688, ZNF689, ZNF691, ZNF691-DT, ZNF696, ZNF700, ZNF704, ZNF721, ZNF749, ZNF76, ZNF77, ZNF770, ZNF790, ZNF792, ZNF793, ZNF793-AS1, ZNF808, ZNF814, ZNF821, ZNF827, ZNF829,
ZNF839, ZNF84, ZNF84-DT, ZNF850, ZNF850-DT, ZNF853, ZNF93, ZNFX1, ZNG1E, ZNHIT3, ZNRD2, ZNRF1, ZRANB2, ZRANB2-DT, ZSCAN22, ZSCAN30, ZSCAN5B, ZSWIM1, ZSWIM3, ZSWIM4, ZSWIM6, ZW10, ZWILCH, ZYG11A, ZZZ3
